# Symptoms involving digestive system

Organism: Homo sapiens
Source: Enrichr library PheWeb 2019
Set type: genes mapped to variants associated with a trait
Resource: http://pheweb.sph.umich.edu/

Genes (35):
- ABHD17B (abhydrolase domain containing 17B, depalmitoylase)
- ADGRG6 (adhesion G protein-coupled receptor G6)
- ATP5F1E (ATP synthase F1 subunit epsilon)
- ATP8B4 (ATPase phospholipid transporting 8B4 (putative))
- BDH1 (3-hydroxybutyrate dehydrogenase 1)
- CAMTA1 (calmodulin binding transcription activator 1)
- CDH18 (cadherin 18)
- CEMIP2 (cell migration inducing hyaluronidase 2)
- CPM (carboxypeptidase M)
- EIF2AK4 (eukaryotic translation initiation factor 2 alpha kinase 4)
- FUT9 (fucosyltransferase 9)
- GET4 (guided entry of tail-anchored proteins factor 4)
- GRID2 (glutamate ionotropic receptor delta type subunit 2)
- HHAT (hedgehog acyltransferase)
- HTR1A (5-hydroxytryptamine receptor 1A)
- IL7 (interleukin 7)
- LINC01644 (long independently transcribed non-coding RNA 1644)
- MANBA (mannosidase beta)
- MKKS (MKKS centrosomal shuttling protein)
- NFAM1 (NFAT activating protein with ITAM motif 1)
- PHACTR3 (phosphatase and actin regulator 3)
- POFUT3 (protein O-fucosyltransferase 3)
- RBM33 (RNA binding motif protein 33)
- RBM41 (RNA binding motif protein 41)
- RNF122 (ring finger protein 122)
- RTL6 (retrotransposon Gag like 6)
- SIRPA (signal regulatory protein alpha)
- SMARCA2 (SWI/SNF related BAF chromatin remodeling complex subunit ATPase 2)
- SMYD3 (SET and MYND domain containing 3)
- STMN2 (stathmin 2)
- SUN1 (Sad1 and UNC84 domain containing 1)
- TLE4 (TLE family member 4, transcriptional corepressor)
- UBE2D3 (ubiquitin conjugating enzyme E2 D3)
- ZNF385B (zinc finger protein 385B)
- ZNF385D (zinc finger protein 385D)
